Compound: GW622055X
Species: Homo sapiens
Database: DSigDB
Evidence: kinase inhibitor profiling, GSK panel

Targets (1):
- KIT (KIT proto-oncogene, receptor tyrosine kinase): 14.79% of control activity at 1uM
